Organism: Homo sapiens
Source: Harmonizome dataset TargetScan Predicted Nonconserved microRNA Targets
Set type: microRNA
Association: target gene-microRNA associations predicted using nonconserved miRNA seed sequences
Measurement: association by computational motif search

Genes (237):
OST4, ZNF740, SPECC1L, C10orf90, CLEC4E, LGI3, TNFAIP1, SCYL1, ZBTB32, TRIM48, ANKRD65, SSH3, BZW2, FGD5, RCN3, HS3ST3A1, PIGZ, ANOS1, HCST, ADCY7, MAL, LMTK1, FMNL3, DEFB118, IFIT5,
SLC27A4, GOLGA6L1, LRRC15, INA, HEYL, GOLGA6L6, ST6GALNAC4, SLC25A1, CCDC102A, MEIS1, NPTX2, ANKS1B, BCAM, NRG2, ST3GAL3, ZDHHC1, ATP5F1D, OGG1, CPSF7, SLC34A3, KRT17, LATS1, C1RL, PDLIM2, FZD2,
CCDC57, IL18BP, CABP1, KMT5A, PLXNA3, XPO6, QSOX2, ZSCAN18, INO80D, ABCA3, SOD3, KLK9, SPATA2L, FAIM2, SRF, ZNF787, GAS1, PITX3, C19orf44, MRGBP, PRRT1, PAK4, ATP1A3, S1PR2, ARHGAP1,
ESPN, DACT2, SPPL2B, MAPKBP1, PHB2, OTUB1, IL16, ACSF3, HR, TRIM31, HIP1R, ALOX15B, SOX10, YIF1B, NUDT4, PPFIA3, SFRP5, POLR2E, GATAD2A, REEP2, FIZ1, TCF4, ARHGDIA, TSPAN9, REM2,
CDC123, ZCCHC3, AP1B1, PPM1F, SOBP, SPG7, CDC42EP1, RDM1, TUBA8, H2AX, CIB2, CDH23, MAPK15, NSD2, CARD11, HSPB7, LFNG, NGFR, ACE, VSTM2L, CABP7, CHRNA4, MAD2L2, FAM43A, STRN4,
ELAVL3, AP2A2, BICDL2, MYOD1, TEKTL1, CLEC2L, IGFBP6, ARFRP1, ZNF362, MARK2, RAB3A, TLR6, BBC3, APOE, KLHL17, SOST, ANTXR1, SMPD3, DLGAP3, ZFP3, MAP4K2, C1QL4, DUSP8, XRRA1, EEF1A2,
PPP5C, C19orf47, SIX6, FOXP3, LRRC4B, HNF4A, NRGN, ZNF653, MNX1, DNAJC5, AKT1S1, FOXRED2, ERVFRD-1, PRR12, PIP5K1C, EXOC7, GRIK5, RIPK1, STX1A, TBC1D13, FAM117A, REXO1, OTX1, DPF1, TMEM121,
MMRN1, ADAMTS10, UBN1, EFNA2, SPATA33, ZNF865, FLNB, SLC35E1, EFNA5, MED24, TMEM63C, PCGF3, CNN2, ZNF275, MSX2, SLITRK1, PTPRS, ISLR2, PIK3C2B, H2BC21, SYT7, DDR1, FBXL16, CEP170B, HDAC10,
CYCS, HOXC11, CCND1, DDIT4, FKBP9, NFIA, KCNQ4, BAHCC1, SORCS2, TKT, N4BP3, PWWP2A, MAPRE3, VPS37B, COL5A1, CACNG8, HELZ2, MAF, ZMIZ2, HOXB9, LIN28A, RNF5, CCDC33, IVD, HOXD13,
MAN1C1, IL17REL, FNDC10, SLC41A1, EXTL1, HDAC11, PLEC, JUND, NUP50, C10orf105, CASZ1, U2AF1L4

Gene list: hsa-miR-3180-3p
Link: http://www.targetscan.org/cgi-bin/targetscan/vert_70/targetscan.cgi?mirg=hsa-miR-3180-3p
